Gene set: Chromosome 7 trisomy mosaic
Species: Homo sapiens
Database: Enrichr library Rare Diseases AutoRIF ARCHS4 Predictions
Set type: genes associated with a disease
Resource: https://amp.pharm.mssm.edu/geneshot/

Genes (200):
ABCE1, ACLY, ACSL4, ACTR2, ADAM9, ADAR, AFF4, AHCTF1, AIDA, AK4, ANLN, ANO6, AP2B1, APLP2, ARCN1, ARFGEF2, ARHGAP11A, ARL5B, ARPP19, ASCC3, ASPM, ATAD2, ATP13A3, ATRN, AZIN1,
B4GALT5, BLTP2, BUB1B, BZW1, CANX, CAPRIN1, CEP55, CHD4, CKAP5, CLIC4, CLTC, CNOT1, CSE1L, CSNK2A1, CTNNA1, CTNND1, CYFIP1, DDX21, DDX42, DHX15, DHX9, DYNC1H1, ECT2, EIF3A, EIF4B,
EIF4G1, EIF4G2, ERBIN, ETF1, FAM168B, FGA, FGB, FGG, FUBP3, G3BP1, G3BP2, GANAB, GCN1, GLUD1, GNA12, GNB1, GPR107, HDLBP, HEATR1, HNRNPA2B1, HNRNPA3, HNRNPC, HNRNPK, HNRNPU, HNRNPUL1,
HS2ST1, HSD17B4, HSP90AB1, HSPA8, HSPA9, HSPD1, HTT, HUWE1, IARS1, IGF2R, ILF3, INCENP, IPO5, IPO7, KDM3B, KHDRBS1, KHSRP, KIF11, KIF5B, KPNA4, KPNB1, LARP1, LARP4, LHFPL2, LMNB1,
LMNB2, LRPPRC, LRRC59, MAPK6, MAPRE1, MCM4, MED13, MLEC, NAA50, NARS1, NCAPD2, NCAPG, NCAPG2, NCKAP1, NDC1, NEMP1, NONO, NSD1, NSD2, NUCKS1, NUFIP2, NUP153, NUP205, NUP58, OPA1,
OSBP, PAICS, PANK3, PDS5A, PI4K2B, PIP5K1A, PKM, PLEKHA8, PRKDC, PRPF8, PRRC2A, PTPN11, QSER1, RAD21, RAD23B, RALGAPB, RANBP2, RBM12, RCC2, RFWD3, SEC24A, SEC61A1, SEPTIN2, SERBP1, SF3B3,
SFPQ, SLC39A14, SLC7A1, SMC4, SNRNP200, SP1, SPAG5, SSRP1, STRN, SUPT16H, SUPT6H, SYNCRIP, TASOR2, TCF20, TJP1, TM9SF3, TMPO, TNPO1, TOP2A, TOPBP1, TPM4, TPX2, TRIO, TRIP12, TRRAP,
TTYH3, TUBB, UBA2, UBE3C, UBFD1, UBP1, UBQLN1, UBR4, UBR5, UGGT1, UHMK1, USP12, USP7, UTP20, WAPL, WNK1, WWC2, XPO1, XPOT, XRCC5, YBX1, YES1, ZDHHC20, ZDHHC5, ZFP91
